Organism: Homo sapiens
Source: Harmonizome
Sets of proteins targeted by drugs by data aggregation

IL1B (CDP-484)
EGFR (MS39)
KCNH1 (MK-499)
CCKAR (CCK-58)
F10 (COAGULATION FACTOR IX)
GRM2 (COMPOUND 48 [PMID: 22364337])
PRKAA2 (LIXUMISTAT ACETATE)
MS4A1 (TOSITUMOMAB 131I)
VIP, SLC2A1 (RECOMBINANT INTERLEUKIN-7)
HSP90AA1 (CCT-018159; A member of the class of pyrazoles that is 1H-pyrazole carrying 1,4-benzodioxane-6-yl and 5-ethyl-2,4-dihydroxyphenyl substituents at positions 4 and 5 respectively. (Chemical Entities of Biological Interest Ontology, CHEBI_41656))
STAT3 (COMPOUND 6F [PMID: 35476936])
CD70 (MDX-1411)
EDNRB, EDNRA (BOSENTAN ANHYDROUS)
PRMT6 (SGC6870)
IDH2, IDH1 (VORASIDENIB)
FOLH1 (HUJ591 177LU)
HTR1A ((R)-UH 301)
PTH2R, PTH1R (PTH-(1-34) (RAT))
SIGMAR1 (PENTAZOCINE HYDROCHLORIDE)
MTNR1A, MTNR1B, NQO2, HTR2B, CYP1A2, CYP3A4 (MELATONIN; A member of the class of acetamides that is acetamide in which one of the hydrogens attached to the nitrogen atom is replaced by a 2-(5-methoxy-1H-indol-3-yl)ethyl group. It is a hormone secreted by the pineal gland in humans. (Chemical Entities of Biological Interest Ontology, CHEBI_16796))
OPRD1, OPRK1, OPRM1 (DYNORPHIN B)
VDR (CEFONICID)
TBXA2R (RIDOGREL)
SMYD3 (BAY-6035)
MRPL36, RPSA (ERAVACYCLINE)
LSS (COMPOUND 5 [PMID: 22533316])
EDAR (ECTODYSPLASIN A1)
FCGR1A, ERBB2 (MDX-210)
LGR6, LGR4, LGR5 (R-SPONDIN-1)
VKORC1 (WARFARIN SODIUM)

Collection: DGIdb Drug Targets 2026
